Organism: Homo sapiens
Source: Harmonizome dataset GO Biological Process Annotations 2015
Set type: biological process

Genes (131):
KISS1R CCR5 GUCY1A1 SPHK1 NHERF4 PDPK1 PTGFR PPP2R1A MCU CD36 DMD EIF4EBP2 PDE3A TBXA2R FIS1 MT1X RAPGEF4 PTGDR2 MAFA GSTM2 TNF RCAN2 PPP2CA PDE4D RCAN3
RYR2 KDR PPP3R1 CXCL8 APOE MCTP2 HTR5A CACNA1C PDX1 FPR1 FKBP1B PLCG1 SLC8A1 BCAP31 SELE TFF2 NOS3 ITPR1 PDE9A HTR2B AVPR1A ADCYAP1R1 NMUR2 EPHA5 AGTR2
NOS2 GAL PRKACA CXCR3 PDE2A EDN1 PCLO GHRH NTRK2 RASD1 CASQ2 CLIC2 CASQ1 NEUROD1 PPP1R9A NMUR1 ITPR2 NDUFS4 NUDT4 RAPGEF3 MAPK7 DDAH1 GUCY1B1 ADCYAP1 EIF2AK3
GPR143 EDN2 BHLHA15 GCK RIMS2 LAT LAT2 EGFR HDAC4 GPRC6A DMTN CAMKK2 PLN ITPR3 GSTO1 HOMER2 NOS1 CCL3 DGKQ CAMK2D RCAN1 IRAG1 VSNL1 PLCE1 HRH1
MCTP1 KCNC2 EDN3 GLP1R NCALD PLCG2 HRC ANK2 BTK AGT DDAH2 PPP3CB PPP3CA ADGRL1 SOX9 GHRHR RAPGEF2 ATP1B1 PRKG1 EDNRB ATP1A2 P2RY11 LACRT SLC9A1 PPP1R9B
CXCR4 ADM DGKD NPY2R AGTR1 AKAP6

Gene list: second-messenger-mediated signaling
Any intracellular signal transduction in which the signal is passed on within the cell via a second messenger; a small molecule or ion that can be quickly generated or released from intracellular stores, and can diffuse within the cell. Second-messenger signaling includes production or release of the second messenger, and effectors downstream of the second messenger that further transmit the signal within the cell. (Gene Ontology, GO_0019932)
Link: http://amigo.geneontology.org/amigo/term/GO:0019932
